# omega-amidase activity

Organism: Rattus norvegicus
Source: Gene Ontology annotations
Aspect: molecular function
Evidence codes: EXP inferred from experiment; IBA biological aspect of ancestor; IEA electronic annotation; ISO sequence orthology

Catalysis of the reaction: a monoamide of a dicarboxylic acid + H2O = a dicarboxylate + NH4+. Substrates include 2-oxosuccinamate and 2-oxoglutaramate, which get converted to oxaloacetate and 2-oxoglutarate, respectively.

Genes annotated directly (1):
- Nit2 (nitrilase family, member 2): enables, EXP PMID:19464248; EXP PMID:19595734; IEA; IBA; 1 more

Identifier: GO:0050152
Synonyms: w-amidase activity
Parent terms: is a hydrolase activity, acting on carbon-nitrogen (but not peptide) bonds, in linear amides
Child terms with annotated genes: 2-oxoglutaramate amidase activity (1)
